# Metagonimiasis

Organism: Homo sapiens
Source: Enrichr library Rare Diseases GeneRIF ARCHS4 Predictions
Set type: genes associated with a disease
Resource: https://www.ncbi.nlm.nih.gov/gene/about-generif

Genes (200):
ABCD1, ACOD1, ACSL1, ADORA2A, ADPRH, AMPD3, AP5B1, AQP9, ARAP1, ARHGAP31, ARHGEF11, ARHGEF2, ATF5, BCL3, C1QA, C1QC, C3AR1, CASP5, CCL3, CCL3L3, CCR1, CCR5, CCRL2, CD14, CD163,
CD274, CD4, CD40, CD68, CEBPB, CH507-9B2.1, CHMP4B, CLCF1, CREG1, CSF1R, CTSB, CTSD, CTSH, CTSL, CTSZ, CXCL16, CXCL3, DHX58, DRAM1, DUSP5, EHBP1L1, EHD1, EHD4, ELF4, ELL,
EMILIN2, FCGRT, FLVCR2, FOLR2, FOSL2, FTL, FURIN, GAA, GAK, GBP1, GBP2, GM2A, GNAI2, GPR132, GPR84, GRAMD1A, GRINA, GRN, HCK, HELZ2, HLA-A, ICAM1, IER3, IFI30, IFIH1,
IFIT3, IFNGR2, IL10RA, IL15RA, IL1B, IL1RN, IL27, IL4R, INSIG1, IRAK2, IRF5, ISY1-RAB43, ITGAX, KCNN4, KMO, LACTB, LAMP1, LAP3, LAPTM5, LGALS9, LGMN, LHFPL2, LILRB1, LILRB2, LILRB4,
LILRB5, LITAF, LRP10, LYN, MAN2B1, MAP2K3, MAPKAPK2, METRNL, MGAT1, MMP19, MOB3C, MSC, MVP, MYO9B, N4BP1, NCF2, NFKB1, NFKB2, NFKBIE, NINJ1, NIPAL4, NOD2, NPL, NUCB1, OAS2,
OASL, OGFR, OSCAR, PARP10, PARP12, PFKFB3, PI4K2B, PIK3AP1, PIK3R5, PILRA, PIM3, PLAUR, PLEKHM2, PLEKHO1, PLEKHO2, PML, PPP1R18, PRKCD, PSAP, PTGS2, PTPN1, RAB20, RAB35, RAB5C, RAB7B,
RAPGEF1, RELB, RHOG, RIPK1, RNF19B, SBNO2, SDF4, SERPINB2, SIGLEC1, SIGLEC9, SIRPA, SLAMF1, SLAMF7, SLC15A3, SLC2A6, SLC43A2, SOCS1, SOCS3, SOD2, SPHK1, SPSB1, SQOR, SRC, STAB1, STK40,
STX11, TAP1, TCIRG1, TICAM1, TLR2, TMBIM1, TMEM127, TNF, TNFAIP2, TNFRSF14, TNFRSF1B, TNFSF9, TNIP1, TOM1, TRAF1, TRIM25, TRIP10, TYMP, UNC93B1, USP12, VASP, WDR1, ZC3H12A, ZDHHC5, ZNFX1
